PIN1 (peptidylprolyl cis/trans isomerase, NIMA-interacting 1)
Homo sapiens, ChEA3 tissue library, upper GI

Content: genes co-expressed with the factor in samples of this tissue

Co-expressed genes (300):
RBX1, TOMM7, PHPT1, CHURC1-FNTB, PPIA, FIS1, DYNLL1, HAGH, PRORY, NDUFB7, NDUFB6, TAL1, COXFA4, BNIP3L, SRP14, DAD1, SHISA2, LGALS1, GYPC, SNCA, H3-3A, RAB33A, CALM2, CUTA, TOMM5,
PRDX2, GPX1, FAU, UQCR11, EIF3K, TIMM17B, HBD, SERF2, ANAPC11, HIKESHI, ELOB, TAGLN3, TDRP, COX6C, ECSIT, EIF1B, ATP5PF, RP3-476K8.4, NDUFB8, GABARAPL2, BEX4, COPS9, PMVK, NUDT8, RPS9,
RP11-249L12.1, MIF, PRPH, FAM217B, STMN1, ZNF22, PPIL3, OPN5, CEACAMP3, C11orf58, OR4K11P, KIF5A, TPTE2P3, GUK1, SHC1P2, NDUFA2, NAA11, WDR83OS, XK, FBXO17, SGO2, NPM1P36, NFE2, ZSCAN23, SLC35G6,
FAXDC2, NCAM2, PFDN5, UQCC3, RTL8C, CCNI, HMGB1, RPL23AP8, HPCA, RP11-484L7.2, PDZD11, FKBP3, CAMTA1, PEX2, RRAGA, MCRIP1, MBIP, DYNLRB1, MPV17, TMSB15A, UBA52, NDUFB11, UBTFL11, TCF23, JPT1,
TBPL1, FIBP, FMN2, PCSK1N, RBP1, NDUFC2, WDR45, AP1B1P1, ST20, SFT2D1, SLC38A5, ATP5F1E, GALNT9, BSCL2, PTRHD1, BEX3, SNRPN, DEFB124, HYI, RPS16, IL3, CCDC74BP1, SUMO2, RPL18, HCFC1R1,
SDF2, USP9YP3, TMEM179B, ANP32B, KRT26, GPR162, SNRPD1, MED21, TERF2IP, MYL12AP1, MLLT11, KIF1A, BABAM1, PCLAF, TRIM36, RP11-673C5.1, DCTN6, PIGP, SEPTIN4, PTPMT1, DLX5, ATP6V1G1, ARLN, EIF1, CD200,
CKS2, TSTD1, PSMB6, NDUFB2, MEX3B, NREP, ATP5F1D, RPL3P4, TIMM9, H3-3B, STXBP6, COX8A, BOLA3, RPS15, HMGN2, CENPH, RP1-130L23.1, RP11-23E10.4, VPS28, DYNC1I2, MRPL41, COMMD6, COX7A2, MDFIC, FMC1,
FSD1, RPS25, SCG3, RTRAF, NDUFA13, ERG28, CRABP1, AS3MT, TBCA, MEAF6, SMIM19, DCTN3, MYL6, RPL38, RGS10, CLEC4M, SNRPB2, UBL5, NDUFC1, NDUFA9, HSBP1, ATP5MC1, LY6G6E, ATP6V1F, HAPLN1,
MAPK8IP2, RPL17P19, ELAVL4, MICOS10, PRDX5, TMSB10, CTD-2651C21.3, MAP1LC3A, RP11-959F10.5, TRNAU1AP, JAZF1, NDUFB3, ZNF577, NDUFB1, EEF1AKMT1, DGUOK, GLB1L2, RHBG, ELOC, MAPT, SVBP, RP11-43P5.1, TMSB15B, NCAM1, ENO2,
TECRP1, PSMA2, FOXH1, UNC13A, PAFAH1B3, NUDT1, PCDHA13, SCG5, FAIM, BEX1, ERP29, GTF2H2, ATP5PO, NDUFA1, NDUFS8, BHLHE22, NDUFS6, PHOX2B, PNRC2, CHODL, ARL16, MAP2, CABCOCO1, ARMCX1, TMEM258,
GPR37L1, GADD45GIP1, PRMT2, RAMP1, ZNF706, POLR2J, NAA10, LAMTOR5, AC073055.2, LSM7, TPTE2P2, TMEM126B, TCF25, COX4I1, CDKN1C, TMEM14A, SLC30A10, SEZ6L, GPX4, TMBIM4, GAP43, RP11-119H12.1, L1CAM, TYRP1, NICOL1,
MRPS27, ATP5F1C, ATOX1, MT-ND3, FAM114A2, VAMP2, EMC3-AS1, CHRNA3, KHDRBS3, SMIM1, CCDC136, RP11-372E1.1, ETV1, UCHL1, NDUFS5, HMGN2P4, CETN3, ATP6V1C2, STARD3NL, EEF1E1, PHOX2A, DCTN2, CRMP1, VIP, RP1-121G13.3
